Organism: Homo sapiens
Source: Enrichr library Rummagene signatures
Set type: gene sets mined from supplementary tables of open-access papers
Resource: https://rummagene.com/

Labelled up (20):
- ARL14EPL (ARF like GTPase 14 effector protein like)
- CNGA1 (cyclic nucleotide gated channel subunit alpha 1)
- DHRS3 (dehydrogenase/reductase 3)
- EDDM3A (epididymal protein 3A)
- EDDM3B (epididymal protein 3B)
- ELF3 (E74 like ETS transcription factor 3)
- GDF15 (growth differentiation factor 15)
- ID1 (inhibitor of DNA binding 1)
- KRT7 (keratin 7)
- LOXL4 (lysyl oxidase like 4)
- LTBP3 (latent transforming growth factor beta binding protein 3)
- NRIP1 (nuclear receptor interacting protein 1)
- NRP2 (neuropilin 2)
- OR2T29 (olfactory receptor family 2 subfamily T member 29)
- OR2T4 (olfactory receptor family 2 subfamily T member 4)
- OR2T5 (olfactory receptor family 2 subfamily T member 5)
- PTGES (prostaglandin E synthase)
- RARB (retinoic acid receptor beta)
- SLC37A2 (solute carrier family 37 member 2)
- TINAGL1 (tubulointerstitial nephritis antigen like 1)

Gene set: PMC5709375-41598 2017 16687 MOESM2 ESM.xlsx-231 atRA up-Gene
Study: PMC5709375
